Organism: Homo sapiens
Source: miEAA, NPInter mature

microRNAs (25):
- hsa-miR-181d-5p
- hsa-miR-553
- hsa-miR-181b-5p
- hsa-miR-19a-3p
- hsa-miR-181c-3p
- hsa-miR-375-3p
- hsa-miR-766-3p
- hsa-miR-570-3p
- hsa-miR-548o-3p
- hsa-miR-181a-3p
- hsa-miR-449b-3p
- hsa-miR-527
- hsa-miR-4262
- hsa-miR-488-3p
- hsa-miR-3128
- hsa-miR-19b-1-5p
- hsa-miR-664a-3p
- hsa-miR-512-3p
- hsa-miR-495-3p
- hsa-miR-452-3p
- hsa-miR-518a-3p
- hsa-miR-636
- hsa-miR-218-1-3p
- hsa-miR-545-3p
- hsa-miR-99b-3p

microRNA set: CBX7
